GDP-mannose metabolic process (GO:0019673)
Homo sapiens, miEAA, GO Annotations indirect mature

microRNAs (30):
- hsa-miR-3180-3p
- hsa-miR-3180
- hsa-miR-1231
- hsa-miR-4720-5p
- hsa-miR-6787-5p
- hsa-miR-6816-5p
- hsa-miR-663a
- hsa-miR-26b-5p
- hsa-miR-4423-3p
- hsa-miR-3150a-5p
- hsa-miR-3128
- hsa-miR-346
- hsa-miR-744-5p
- hsa-miR-5582-5p
- hsa-miR-302c-5p
- hsa-miR-6812-3p
- hsa-miR-496
- hsa-miR-1908-5p
- hsa-miR-3622b-5p
- hsa-miR-218-5p
- hsa-miR-5588-5p
- hsa-miR-3143
- hsa-miR-654-3p
- hsa-miR-6868-5p
- hsa-miR-4803
- hsa-miR-1307-3p
- hsa-miR-3196
- hsa-miR-4799-3p
- hsa-miR-3622a-5p
- hsa-miR-3150b-5p
